GO term: serotonin-activated cation-selective channel complex
Species: Mus musculus
Database: Gene Ontology annotations
Description: A protein complex which is capable of serotonin-activated cation-selective channel activity. Mainly found in pre- and postsynaptic membranes of the brain and gastrointestinal tract. Depending on its location it transports Ca2+, Mg2+, Na+ or K+. It is always a pentamer, containing at least the 5HT3A subunit forming 5HT3A homopentamers or 5HT3A/B heteropentamers. In human, 5HT3A/C, A/D and A/E heteropentamers also exist.
Identifier: GO:1904602
Synonyms: 5-HT-3 receptor complex; 5-HT3 receptor complex; 5-hydroxytryptamine receptor 3 complex; 5HT3 receptor complex
Parent terms: is a cation channel complex; is a serotonin receptor complex; is a neurotransmitter receptor complex
Aspect: cellular component
Evidence codes: IBA biological aspect of ancestor; IEA electronic annotation; IPI physical interaction; ISO sequence orthology

Genes annotated directly (2):
- Htr3a (5-hydroxytryptamine (serotonin) receptor 3A): part of, IPI PMID:25119048; IBA; IEA; ISO
- Htr3b (5-hydroxytryptamine (serotonin) receptor 3B): part of, IBA; IEA; ISO
